# ZNF394 (zinc finger protein 394)

Organism: Homo sapiens
Source: ChEA3 tissue library, innate immunity
Content: genes co-expressed with the factor in samples of this tissue

Co-expressed genes (300):
LLPH, NDUFA9, SMIM12, GEMIN7, SERTAD3, PSMD9, PSMA5, TSSC4, PHYKPL, ATG101, CHKB, SAP30BP, YJU2, WASHC3, RPL36AL, SEC61B, PNO1, DDX39A, RP9, PEX16, KATNA1, BUD23, SS18L2, CLK3, ILKAP,
RPP38, REC8, NUDT1, HSCB, BAG1, PHF11, UBE2L3, SRP19, FAU, EIF1, MIIP, SNRNP35, SGF29, DUS3L, BNIP1, RAB4B, UBE2F, ZRSR2, NGDN, NUDT2, DUSP22, EMC6, C18ORF21, SVBP, CMC2,
PTCD1, THG1L, TEN1, PTPN2, TIMM17B, TFIP11, BIN3, MRPL14, KRTCAP2, RBIS, EMG1, NANS, CTC-479C5.12, LYRM4, C1D, MED4, ARMC5, ZGPAT, RBM22, IAH1, MED7, RBCK1, TRADD, MRPL54, GPR183,
MRPS24, SP100, RMC1, CIDECP1, ERO1B, TRAPPC6A, LIN37, EIF2B4, RPL21, DNAJC4, SCO2, NXT1, AP1S3, SCNM1, PSMB3, MRPL32, DDX56, OSER1, ENY2, ESS2, PTRH2, YY1AP1, MRPL28, SSR4, EIF6,
RP11-574K11.31, AC012314.1, AC012314.2, AC012314.3, AC012314.4, AC012314.5, AC012314.6, GSDMD, A1BG, EIF3K, FBXL15, CYP20A1, TKFC, PSMB10, R3HDM4, RPL31, EAF2, FPGS, RPL18, ACOT9, CCDC12, AAMDC, RPS6KB2, SF3B5, RPL24,
THAP3, NAPA, MRPS18A, GADD45B, SDHAF2, DNPEP, COA8, PQBP1, FBXL12, TREX1, STX5, TES, RPS10, TSLIG1, AC006978.6, ZNF707, C1orf50, OTUB1, AGER, DPM2, ORMDL2, ZNF526, CCS, PSMB1, CWC25,
AP4S1, CHRAC1, KAT5, RP11-468E2.4, CLASRP, SLC25A45, SNX20, TXNL4B, KPTN, CNPY3, ARID5A, CARD16, MAD2L1BP, UQCRFS1, AUP1, ARHGAP15, ZNF600, ZNF784, VMA12, E4F1, UBOX5, SNRPB, CCDC69, MAGOH, TMEM208,
ZNF414, EXOSC1, STAG3L4, TRAPPC2B, ROMO1, TMEM18, NSUN5P2, ARFRP1, LOC102724594, EOLA2, IRAK4, PRDM7, GPN2, ELL, POLL, PRPF31, ARSG, ARAF, SIGIRR, KCNMB1, RNASET2, AAR2, RP11-134F2.8, USE1, NFKBIB,
DDT, NDUFA11, SH2D3A, SERPINB1, PNKP, TMEM11, TIMM29, PSMA2, RNF31, STARD5, GSTP1, ABHD14A, MRPS11, TIMM8A, BST2, C8orf76, EGLN2, UBA52, PSMB4, DCPS, RPS13, EEF1D, MTHFD2L, SELENOO, CHCHD2,
SLC25A33, RAE1, CCNL1, ALG2, VRK3, RPS9, INO80C, MRM3, UQCC4, YDJC, CIB1, TEN1-CDK3, BRMS1, NOSIP, UXT, GNG5, NR1H2, IGFLR1, RASGRP2, UFD1, RPF1, GPATCH3, EIF1AD, MED19, TRMT44,
EIF3G, IFT20, TIMM23B, NBDY, HAUS7, FRG1, ZNF101, NOL12, BABAM2, CIAO2B, CTD-2521M24.13, IMP4, MRPL47, TRIM38, TMEM219, CINP, GMPPB, CASP10, DUSP5, UBL5, COMMD5, HLA-DMA, HLA-E, MOB2, ZNF350,
IFI35, TSPAN33, PDRG1, UBE2J2, POLR3C, MICOS13, SNRPD2, FAM32A, LSM7, IKBKG, GTF2E2, DNAJC15, MED27, EIF4EBP3, TRIM11, STX8, MPDU1, TOE1, CDC14A, NDUFA2, METTL23, RWDD1, EOLA1, MAD2L2, JUNB
